Relations of Homo sapiens ADH7 in MSigDB transcription factor motif sets, through Pathway Commons

ADH7 has its expression controlled by CEBPA.